Organism: Homo sapiens
Source: miEAA, NPInter mature

microRNAs (5):
hsa-miR-217-5p, hsa-miR-329-3p, hsa-miR-33a-3p, hsa-miR-33b-3p, hsa-miR-362-5p

microRNA set: NONHSAG021480
